Organism: Danio rerio
Source: Alliance of Genome Resources disease annotations
Evidence codes: IEA electronic annotation

Associated genes (2):
- antxr2a (ANTXR cell adhesion molecule 2a): implicated via orthology, IEA based on Antxr2 (Rno)
- antxr2b (ANTXR cell adhesion molecule 2b): implicated via orthology, IEA based on Antxr2 (Rno)

Disease: anthrax disease
A primary bacterial infectious disease that results in infection located in skin, located in lung lymph nodes or located in gastrointestinal tract, has material basis in Bacillus anthracis, transmitted by contact with infected animals or animal products, transmitted by airborne spores or transmitted by ingestion of undercooked meat from infected animals and has symptom skin ulcer, has symptom nausea, has symptom poor appetite, has symptom bloody diarrhea, has symptom fever or has symptom shortness of breath.
Identifier: DOID:7427
Synonyms: anthrax
Parent terms: is a primary bacterial infectious disease; is a Bacillaceae Infections
